Organism: Homo sapiens
Source: miEAA, GO Annotations indirect mature

microRNAs (321):
hsa-miR-219a-2-3p, hsa-miR-765, hsa-miR-34b-3p, hsa-miR-6800-5p, hsa-miR-452-5p, hsa-miR-3619-5p, hsa-miR-3671, hsa-miR-6842-5p, hsa-miR-335-5p, hsa-miR-5591-5p, hsa-miR-6756-5p, hsa-miR-4662b, hsa-miR-4289, hsa-miR-4451, hsa-miR-4651, hsa-miR-148a-5p, hsa-miR-744-5p, hsa-miR-512-5p, hsa-miR-4515, hsa-miR-340-5p, hsa-miR-4691-3p, hsa-miR-942-5p, hsa-miR-151a-5p, hsa-miR-22-3p, hsa-miR-1303,
hsa-miR-3159, hsa-miR-3928-3p, hsa-miR-5682, hsa-miR-4693-3p, hsa-miR-372-5p, hsa-miR-24-3p, hsa-miR-513c-5p, hsa-miR-214-3p, hsa-miR-218-5p, hsa-miR-4668-5p, hsa-miR-889-5p, hsa-miR-3911, hsa-miR-205-5p, hsa-miR-148a-3p, hsa-let-7b-5p, hsa-miR-195-3p, hsa-miR-541-5p, hsa-miR-105-5p, hsa-miR-1304-5p, hsa-miR-135b-5p, hsa-miR-4714-5p, hsa-miR-6726-5p, hsa-miR-6868-5p, hsa-miR-6803-5p, hsa-miR-451a,
hsa-miR-3138, hsa-let-7c-5p, hsa-miR-371a-3p, hsa-miR-124-3p, hsa-miR-8064, hsa-miR-449c-5p, hsa-miR-516a-5p, hsa-miR-6766-5p, hsa-miR-371a-5p, hsa-miR-4647, hsa-miR-302d-5p, hsa-miR-4643, hsa-miR-302c-5p, hsa-miR-103a-3p, hsa-miR-30c-5p, hsa-miR-1248, hsa-miR-31-5p, hsa-miR-320b, hsa-miR-184, hsa-miR-4724-5p, hsa-miR-6871-3p, hsa-miR-6857-5p, hsa-miR-6757-3p, hsa-miR-6790-3p, hsa-miR-4256,
hsa-miR-5091, hsa-let-7a-5p, hsa-miR-429, hsa-miR-622, hsa-miR-4534, hsa-miR-92a-1-5p, hsa-miR-7853-5p, hsa-miR-34c-5p, hsa-miR-500b-3p, hsa-miR-940, hsa-miR-155-5p, hsa-miR-29b-3p, hsa-miR-4510, hsa-miR-135a-5p, hsa-miR-197-5p, hsa-miR-3688-5p, hsa-miR-449a, hsa-miR-761, hsa-miR-424-5p, hsa-miR-6132, hsa-miR-497-5p, hsa-miR-3132, hsa-miR-4432, hsa-miR-19a-3p, hsa-miR-548v,
hsa-miR-7110-5p, hsa-miR-3135b, hsa-miR-615-3p, hsa-miR-5587-5p, hsa-miR-885-3p, hsa-miR-34a-3p, hsa-miR-186-5p, hsa-miR-4326, hsa-miR-513a-3p, hsa-miR-548k, hsa-miR-3150a-3p, hsa-miR-25-3p, hsa-miR-891a-3p, hsa-miR-16-5p, hsa-miR-375-3p, hsa-miR-6086, hsa-miR-323a-3p, hsa-miR-216b-5p, hsa-miR-7-5p, hsa-miR-1294, hsa-miR-6838-5p, hsa-miR-142-3p, hsa-miR-17-5p, hsa-miR-2682-5p, hsa-miR-16-2-3p,
hsa-miR-187-5p, hsa-miR-4797-5p, hsa-miR-8054, hsa-miR-196b-5p, hsa-miR-15b-5p, hsa-miR-491-5p, hsa-miR-561-3p, hsa-miR-211-5p, hsa-miR-6751-5p, hsa-miR-603, hsa-miR-1972, hsa-miR-1183, hsa-miR-3130-5p, hsa-miR-302b-5p, hsa-miR-8082, hsa-miR-301b-5p, hsa-miR-4699-3p, hsa-miR-607, hsa-miR-3922-5p, hsa-miR-3915, hsa-miR-423-5p, hsa-miR-377-5p, hsa-miR-212-3p, hsa-miR-6835-5p, hsa-miR-193b-3p,
hsa-miR-4717-5p, hsa-miR-137-3p, hsa-miR-371b-5p, hsa-miR-504-5p, hsa-miR-6809-3p, hsa-miR-455-3p, hsa-miR-98-5p, hsa-miR-4316, hsa-miR-6515-3p, hsa-miR-26b-5p, hsa-let-7d-5p, hsa-miR-621, hsa-miR-892b, hsa-miR-502-3p, hsa-miR-498-5p, hsa-miR-4426, hsa-miR-8074, hsa-miR-551b-5p, hsa-miR-7849-3p, hsa-miR-3133, hsa-miR-3144-5p, hsa-miR-30a-3p, hsa-miR-3191-3p, hsa-miR-3157-5p, hsa-miR-155-3p,
hsa-miR-30d-3p, hsa-miR-203a-3p, hsa-miR-221-3p, hsa-miR-4762-5p, hsa-miR-450a-2-3p, hsa-miR-599, hsa-miR-7855-5p, hsa-miR-6769b-5p, hsa-miR-21-5p, hsa-miR-2054, hsa-miR-126-5p, hsa-miR-107, hsa-miR-20a-5p, hsa-miR-3606-3p, hsa-miR-19b-2-5p, hsa-miR-3685, hsa-let-7i-5p, hsa-miR-92a-3p, hsa-miR-140-3p, hsa-miR-23a-3p, hsa-miR-20b-5p, hsa-miR-200a-3p, hsa-miR-191-5p, hsa-miR-4300, hsa-miR-586,
hsa-miR-125a-3p, hsa-miR-301a-5p, hsa-miR-767-5p, hsa-miR-324-3p, hsa-miR-6507-3p, hsa-miR-646, hsa-miR-5197-5p, hsa-miR-125a-5p, hsa-miR-6761-5p, hsa-miR-342-3p, hsa-miR-183-3p, hsa-miR-4680-3p, hsa-miR-106b-5p, hsa-miR-302a-5p, hsa-miR-655-5p, hsa-miR-29c-3p, hsa-miR-1-5p, hsa-miR-449b-5p, hsa-miR-145-5p, hsa-miR-30e-3p, hsa-miR-3919, hsa-miR-93-5p, hsa-miR-922, hsa-miR-129-5p, hsa-miR-25-5p,
hsa-miR-33b-5p, hsa-miR-3941, hsa-miR-494-3p, hsa-miR-5739, hsa-miR-7152-5p, hsa-miR-501-3p, hsa-miR-1229-5p, hsa-miR-4677-3p, hsa-miR-6752-5p, hsa-miR-644a, hsa-miR-4750-3p, hsa-miR-19b-1-5p, hsa-miR-4487, hsa-miR-548n, hsa-miR-203a-5p, hsa-miR-6765-5p, hsa-miR-302f, hsa-miR-6821-3p, hsa-miR-195-5p, hsa-miR-33a-5p, hsa-miR-373-5p, hsa-miR-4482-5p, hsa-miR-6716-3p, hsa-miR-513c-3p, hsa-miR-26a-5p,
hsa-miR-7847-3p, hsa-miR-6836-5p, hsa-miR-487b-3p, hsa-miR-491-3p, hsa-miR-6782-3p, hsa-miR-548au-3p, hsa-miR-3199, hsa-miR-1179, hsa-miR-3665, hsa-miR-548c-3p, hsa-miR-766-5p, hsa-miR-3663-3p, hsa-miR-1298-5p, hsa-miR-34b-5p, hsa-miR-384, hsa-miR-130a-3p, hsa-miR-1827, hsa-miR-378a-3p, hsa-miR-4753-5p, hsa-miR-624-5p, hsa-miR-4310, hsa-miR-8485, hsa-miR-920, hsa-miR-4657, hsa-miR-15a-5p,
hsa-miR-616-5p, hsa-let-7e-5p, hsa-miR-6801-5p, hsa-miR-147a, hsa-miR-1266-3p, hsa-miR-4491, hsa-miR-506-3p, hsa-miR-214-5p, hsa-miR-6810-5p, hsa-miR-670-3p, hsa-miR-185-5p, hsa-miR-2110, hsa-miR-6894-5p, hsa-miR-92a-2-5p, hsa-miR-29a-3p, hsa-miR-888-5p, hsa-miR-196a-5p, hsa-miR-4652-5p, hsa-miR-373-3p, hsa-miR-92b-3p, hsa-miR-222-3p, hsa-miR-561-5p, hsa-let-7g-5p, hsa-miR-7157-5p, hsa-miR-8052,
hsa-miR-6769a-5p, hsa-miR-5586-3p, hsa-miR-4753-3p, hsa-miR-34a-5p, hsa-miR-3613-5p, hsa-miR-329-3p, hsa-miR-1236-3p, hsa-miR-608, hsa-miR-4291, hsa-miR-514b-5p, hsa-miR-6763-5p, hsa-miR-129-2-3p, hsa-miR-5195-3p, hsa-miR-4761-5p, hsa-miR-30d-5p, hsa-miR-320a-3p, hsa-miR-548av-5p, hsa-miR-657, hsa-miR-362-3p, hsa-let-7f-5p, hsa-miR-7154-3p

microRNA set: negative regulation of monocyte differentiation (GO:0045656)
